ZNF214 (zinc finger protein 214)
Homo sapiens, ChEA3 tissue library, breast

Content: genes co-expressed with the factor in samples of this tissue

Co-expressed genes (300):
RP11-48O20.5, AC090505.5, PRAMEF26, RP11-544H14.1, MED15P6, AC007136.1, RP4-593A12.1, NEK4P2, MRPS33P3, GAMTP2, RP11-478B9.3, FEM1AP4, RFPL3, RP11-615I2.3, LLNLF-136C3.1, AKR1B1P6, NUTM1, CCDC149, TAAR5, MTND2P20, OR6C4, DKKL1, TMEM97P2, AC069154.4, KRT18P4,
OR5B3, EXOSC3P2, IGHV2OR16-5, PRDX3P3, FAM220BP, KCNK16, OLIG3, RP11-385M4.3, AKR1D1P1, AC073091.2, KRTAP9-3, OR52A1, CDK20, ABC9-43961700F1.1, HNRNPA1P40, MIPEPP1, CEACAMP5, RP11-575G13.3, AF121897.4, RP11-158L12.2, RP11-118D22.3, CCL17, RP11-88L20.1, RP11-434C1.5, CTD-2343P13.1,
MTCYBP10, SOST, HNRNPA1P69, MAGEB5, RP11-359P18.5, ZP3, FEM1AP2, AC009014.3, AC073150.6, TMEM273, AC004987.10, MYCLP2, TECTB, MED15P7, RP11-224O19.5, CA15P1, RP11-98L5.5, RP11-21G20.4, KRTAP10-10, GPHA2, KRTAP9-2, RP4-614C10.1, RP11-278L15.4, AC007908.1, FLYWCH1P1,
RP11-98P2.1, ELOCP32, RP11-638O6.1, RP11-758H6.1, RP11-278L15.3, GSTA5, GGTLC5P, ANKRD63, GGTLC4P, CTC-327F10.1, INKA2, MTHFD2P4, ARL5AP2, CCNB1IP1P1, IGHV3OR16-16, LINC02694, RP11-427E4.1, CDIPTOSP, OTOG, RPS12P15, REXO1L3P, TEX56P, QRSL1P2, OR52B2, RP5-1059H15.1,
AL133247.3, RABL2B, RP4-663N10.3, CTD-2315A10.2, IGKV2OR2-1, ELOCP30, HOXB1, RP11-366M4.18, DNAJB3P, P2RX6, ANKS6, STRCP1, MTND4P25, RP4-810F7.1, UNC93B6, TBC1D22A, RFPL3S, ATOH1, RP11-740D6.3, MTND4P21, RP4-753D5.3, HYAL6P, PRAMEF11, TP53TG3GP, CCDC187,
AKR1B10P1, RP11-365D9.1, OR5AK3P, RP11-295B17.6, GGT3P, JADE2, PLEKHD1, SPATA31C2, RPL7P25, OR4R3P, RBFOX3, RP11-265D19.7, RAB9BP1, RP11-12A20.4, FEM1AP1, RAET1M, GGT8P, DCAF13P3, GLI1, OR51R1P, CTD-2008P7.7, C9orf85, RCC2P7, ACCS, RP11-138A23.1,
RP11-228G3.1, AC005077.5, GOLGA2P1, OR1P1, CICP13, CCNT2P1, MTND6P10, BPIFA4P, AL360294.1, CTD-2336O2.2, TRBV6-4, PIP5K1P2, MTND5P23, CCDC140, IL31RA, NUP210P1, PHB1P2, VAX2, RP11-249C24.12, RP11-986E7.2, HMGB4, GUCY2GP, RP11-813B8.2, RP11-428F18.2, KRTAP9-8,
GRAMD4P1, SATL1, CFC1B, MROH3P, RNF138P2, C19orf84, KRTAP12-3, OR8B12, RCC2P5, GPR61, NME1P1, OR51I1, YRDCP2, OR10AF1P, ESCO1, ZNF526, PRPH, LILRP1, ARGFXP1, RNF113B, RP4-609E1.2, STRC, RP11-191L9.5, PHKBP1, RPL5P16,
RP6-186E3.1, CES4A, OR10J6P, RP11-144A16.5, SPATA22, UBE3AP2, ZNF16, RP11-272M24.2, PHB1P14, BNIP3P2, RILP, SIGLEC11, CDC20P1, RP3-455E7.1, CCL24, CFL1P7, RP11-344L13.1, OR7E4P, RP11-505K9.3, C1orf94, EIF2AP4, GPR3, RP11-507J18.1, HCN4, RP11-841C19.4,
RP3-486D24.1, AC009541.1, GAS2L2, AF003529.2, IGHVIII-67-4, AC213203.1, GS1-259H13.13, OR51E1, GTF3AP6, AC074117.13, RP3-474G15.1, DDX39BP2, OR10N1P, SPDYE19P, GOLGA8S, TUBB8P5, RP11-96K14.1, MTHFD1P1, BCLAF1P1, GPN2, OR5AR1, CSTP2, BCL2L13, GGTLC3, ROBO3,
ZNF790, IGHV1OR15-2, ANKRD33, ZNF705G, PPIAP7, C2CD4D, AL928654.7, KLF18, TPTE2, BNIP3P6, KLF14, RP11-468N14.10, ACER1, OR52S1P, PRAMEF17, RP11-12A20.13, OR5AL1, RP11-534I8.1, OR52E2, MORN5, RP11-834C11.12, AC008746.5, ZNF587P1, KRT18P3, PTGER1,
VN1R96P, KRT18P24, FAM25C, CCT6P2, HAUS8, RP11-265D19.6, ST3GAL1P1, SEBOX, FAR2, RP11-1036F1.1, SNX18P23, STKLD1, APOO, CEND1, RP11-111A24.2, IGHV3-47, RPS11P6, FSD1, NPC1L1, ZNF346, LGALS17A, OR10J5, TPRKBP1, POU5F1P7, LRRC66
